# polysaccharide transport

Organism: Mus musculus
Source: Gene Ontology annotations
Aspect: biological process
Evidence codes: IMP mutant phenotype

The directed movement of polysaccharides into, out of or within a cell, or between cells, by means of some agent such as a transporter or pore. A polysaccharide is a polymer of many (typically more than 10) monosaccharide residues linked glycosidically.

Genes annotated directly (1):
- Smpd3 (sphingomyelin phosphodiesterase 3, neutral): acts upstream of or within, IMP PMID:22383528

Identifier: GO:0015774
Parent terms: is a carbohydrate transport; part of polysaccharide localization
